response to biotin
Macaca mulatta, Gene Ontology annotations

Any process that results in a change in state or activity of a cell or an organism (in terms of movement, secretion, enzyme production, gene expression, etc.) as a result of a biotin stimulus.

Identifier: GO:0070781
Synonyms: response to Bios IIB; response to coenzyme R; response to vitamin B7; response to vitamin H
Parent terms: is a response to vitamin; is a response to nitrogen compound; is a response to oxygen-containing compound
Aspect: biological process
Evidence codes: IEA electronic annotation

Genes annotated directly (1):
- HLCS (holocarboxylase synthetase): involved in, IEA
